cardiomyopathy, dilated, 2c
Homo sapiens, GenCC gene-disease validity submissions

Identifier: MONDO:0032592

Genes (1):
- PPCS (phosphopantothenoylcysteine synthetase): moderate (autosomal recessive, Ambry Genetics); strong (autosomal recessive, Labcorp Genetics (formerly Invitae)) PMID:29754768; strong (autosomal recessive, PanelApp Australia) PMID:29754768 PMID:35616428
